# ventral histoblast nest abdominal 1

Organism: Drosophila melanogaster
Source: FlyBase phenotype annotations (phenotypic class, or the anatomical structure affected)

Bilaterally-paired histoblast nest found in the epidermis of abdominal segment 1. This nest is found in a ventral position and contains approximately 15 cells.

Genes whose perturbation gives this phenotype (1):
- Egfr (Epidermal growth factor receptor): Egfr<f7> PMID:28306127; Egfr<top-CA> PMID:28306127

Identifier: FBbt:00001819
Parent terms: is a ventral histoblast nest abdominal; part of larval abdominal segment 1
